Organism: Homo sapiens
Source: miEAA, GO Annotations indirect mature

microRNAs (107):
- hsa-miR-106a-5p
- hsa-miR-106b-5p
- hsa-miR-1182
- hsa-miR-1237-3p
- hsa-miR-124-3p
- hsa-miR-1248
- hsa-miR-1252-5p
- hsa-miR-1271-5p
- hsa-miR-1273h-5p
- hsa-miR-1470
- hsa-miR-149-3p
- hsa-miR-151a-3p
- hsa-miR-17-5p
- hsa-miR-1827
- hsa-miR-183-5p
- hsa-miR-193a-3p
- hsa-miR-193b-3p
- hsa-miR-196a-5p
- hsa-miR-20a-5p
- hsa-miR-20b-5p
- hsa-miR-26b-5p
- hsa-miR-30b-3p
- hsa-miR-3124-3p
- hsa-miR-3125
- hsa-miR-3140-3p
- hsa-miR-3150b-3p
- hsa-miR-3154
- hsa-miR-3190-5p
- hsa-miR-3192-5p
- hsa-miR-331-3p
- hsa-miR-339-5p
- hsa-miR-33a-5p
- hsa-miR-33b-5p
- hsa-miR-3612
- hsa-miR-3667-3p
- hsa-miR-3675-3p
- hsa-miR-3689a-3p
- hsa-miR-3689b-3p
- hsa-miR-3689c
- hsa-miR-3916
- hsa-miR-3938
- hsa-miR-4286
- hsa-miR-4287
- hsa-miR-4311
- hsa-miR-4435
- hsa-miR-4446-5p
- hsa-miR-4463
- hsa-miR-4469
- hsa-miR-4492
- hsa-miR-4498
- hsa-miR-4499
- hsa-miR-4505
- hsa-miR-4511
- hsa-miR-4667-3p
- hsa-miR-4685-3p
- hsa-miR-4694-5p
- hsa-miR-4722-5p
- hsa-miR-4728-5p
- hsa-miR-4755-5p
- hsa-miR-4768-5p
- hsa-miR-4784
- hsa-miR-4803
- hsa-miR-5001-5p
- hsa-miR-5006-3p
- hsa-miR-5088-3p
- hsa-miR-519a-3p
- hsa-miR-519b-3p
- hsa-miR-519c-3p
- hsa-miR-519d-3p
- hsa-miR-526b-3p
- hsa-miR-5787
- hsa-miR-642a-5p
- hsa-miR-650
- hsa-miR-670-5p
- hsa-miR-6741-3p
- hsa-miR-6779-5p
- hsa-miR-6780a-5p
- hsa-miR-6785-5p
- hsa-miR-6799-5p
- hsa-miR-6801-3p
- hsa-miR-6808-5p
- hsa-miR-6809-3p
- hsa-miR-6810-3p
- hsa-miR-6817-3p
- hsa-miR-6833-3p
- hsa-miR-6845-3p
- hsa-miR-6859-5p
- hsa-miR-6866-5p
- hsa-miR-6867-3p
- hsa-miR-6868-3p
- hsa-miR-6870-3p
- hsa-miR-6873-3p
- hsa-miR-6875-3p
- hsa-miR-6883-5p
- hsa-miR-6885-3p
- hsa-miR-6893-5p
- hsa-miR-7-5p
- hsa-miR-7106-5p
- hsa-miR-7110-3p
- hsa-miR-7113-3p
- hsa-miR-762
- hsa-miR-769-5p
- hsa-miR-7978
- hsa-miR-877-5p
- hsa-miR-93-5p
- hsa-miR-940
- hsa-miR-96-5p

microRNA set: ciliary body morphogenesis (GO:0061073)
